Set: PEP12
Species: Saccharomyces cerevisiae
Database: YeastEnrichr library PPI Hubs BioGRID 2018
Set type: interaction partners of the named gene

Genes (54):
VAM7, ATG23, ENT5, VTI1, ATG14, SNC1, PRP46, LOA1, NAB2, MID2, ENT3, VPS33, YPT35, SYN8, SED5, GOS1, SFT1, ATG11, YKT6, GET3, VPS54, SNC2, PUF3, SEC22, CCR4,
YPT1, HSP82, TLG1, PEP7, SEC24, VPS15, VPS30, SPO20, SEC23, VPS8, AKR1, EMP70, ATG27, SEC18, RSP5, VPS34, ATG8, DAP1, NYV1, ATG9, YPT31, VPS45, PMA1, GAP1, SEC13,
SFT2, YJR015W, BAP2, SST2
